Organism: Homo sapiens
Source: ChEA3 tissue library, endocrine glands
Content: genes co-expressed with the factor in samples of this tissue

Co-expressed genes (300):
CHAT, DUOX2, SLC18A3, PDZRN4, CYS1, AC009014.3, CTXND1, ST6GALNAC3, CTD-2228K2.1, LRP4, BARX1, KRT8P26, KRT222, HS6ST2, TDO2, SSBP2, LDLRAD4, PIWIL1, DUOXA2, TMSB4XP6, TRPC5, RP3-363L9.1, TMEM215, CLPSL1, NAV2,
TMEM108, SKOR2, KB-1027C11.4, BOC, CHST2, ATP11A, ZNF486, SLC39A10, IKZF2, KRT8P14, POM121L1P, PCDHGA2, IGSF1, AFF1, NALF2, EGFEM1P, LINC00328-2P, MEGF11, CARNS1, MTCL2, ESR1, MAOA, RHOT1P1, SNX18P13, ANKRD20A11P,
ADCYAP1R1, ATP5MKP1, PTCHD3P2, RP11-44N17.2, ZCCHC12, CA12, ARNT2, CYSLTR2, PDK4, CFAP44, RP11-248J23.7, SNX25, PCDHGA7, SLC7A2, LETM1P2, GDF6, OCLN, NELL2, ST3GAL1, AC136896.2, PLPP3, DUOX1, GRIK3, GNA14, CGNL1,
ST3GAL5, CCND1, SPATA18, FSCN2, RBMX2P2, GJA4, RP11-183E9.2, NANOGP4, LA16C-360H6.2, FAM107A, HES1, PSAPL1, MTMR7, CLPSL2, RP11-496D1.2, MTND3P22, CHST11, HEG1, FRMD3, AC026348.1, RNF146, MIA2, RP11-553D4.2, KCNK17, DUOXA1,
RHOT1P2, PCARE, STK32A, RP11-757O6.6, RAB27A, NTF4, APP, IRS4, ADAMTS18, NIPAL3, KIAA1217, RP11-688H10.1, AC008132.14, ALK, RP11-31K23.1, SOBP, LL0XNC01-131B10.2, ACER2, LAMP3, CCT4P2, SLC35F3, SLIT1, PTGER4P3, DIO1, FRMPD2B,
KCNQ5, IL22RA1, CHN2, RP11-241F15.10, APLP2, ZMAT3, PDE8B, AC142525.1, PLXNA4, NTRK2, BNIP3P16, TMEM178B, DHRS3, AC254560.1, CPVL, RASD1, SOX3, SALL1, GTF3C1, RP11-44N17.1, SGIP1, PIEZO2, LRP2BP, AL596220.1, ABAT,
TBXT, CHRM3, GPCPD1, RP11-231N9.1, TMEM243, DOCK3, CTB-60B18.23, KRT27, NYNRIN, MTUS1, LRIG3, ENDOU, ZNF860, GNAS, KCNC3, TNIK, CYP4F35P, SMUG1P1, ETV1, NDUFB10P2, VN2R19P, XPC, SOSTDC1, RP11-972P1.8, OR7E13P,
ST6GAL2, PBXIP1, CCDC187, RP11-311D14.1, TMSB4XP3, SEMA5B, APOA5, TM7SF3, PAK1, GOLGA8A, DAB2IP, CROT, COL14A1, PCNX2, FNDC1, ESPNP, AE000661.36, BNIP3P30, ENTPD1, NT5C2, NPHP4, LINGO2, OR7E2P, GEMIN8P3, ZSCAN31,
ANKRD34C, FAM20A, CES5AP1, ZNF750, ABO, LOXL4, TCTN3, FHAD1, AC073657.1, PRR15, RP11-544M22.3, RP11-1275J23.3, GAS7, TLE3, TLDC2, FRMPD2, LRRC37A3, RP11-530N7.2, BMF, IFNLR1, SLCO4C1, ARSH, SIPA1L2, DTNA, GREB1,
PCDH8, PKNOX2, LONRF2, BCRP8, SPTLC3, FAM171A2, RP11-647O20.1, ZNRF2P3, PTCHD4, DLL4, RNF144B, CACNA2D2, FCF1P1, RP11-259G18.1, AC067940.1, BPIFA4P, SDC2, ESYT3, SERGEF, SUPT20HL1, PPP1R21, HNRNPCL3, CTD-2293H3.3, FAM74A3, AC003002.4,
SAT1, CYCSP26, GLT1D1, SETP3, OR10AE3P, RP11-554D15.2, GTF2F2P2, LONRF2P2, BNIP3P39, HNRNPCL4, SOX21, PXT1, TLK1P1, TMPRSS11E, CRCT1, TGM7, APOA4, MNMIP1, SLC14A2, DIPK1C, TRAV10, PITX2, RP11-720N19.1, PPDPFL, ENPP7P2,
SRL, H2AC10P, RP11-335E14.1, OR2K2, MYADML2, TMPRSS5, GNAT2, AL022578.1, AC011295.1, LRRC53, ANKRD20A5P, RP11-54F2.1, AC026954.6, BACE1, SAXO1, PARP14, CH17-124M20.1, HRCT1, DEFA4, RP4-614C10.1, ROPN1, CFAP161, XPR1, SGCG, RP11-797J4.1

Transcription factor: LHX2 (LIM homeobox 2)
